ABplppaaa
Caenorhabditis elegans, WormBase anatomy annotations

embryonic cell

Identifier: WBbt:0005998
Parent terms: is a embryonic cell

Genes expressed here (6):
- hlh-2 (Helix-loop-helix protein hlh-2): WBPaper00002826
- nhr-2 (Nuclear hormone receptor family member nhr-2): uncertain, WBPaper00002779
- elt-6 (Transcription factor elt-6): WBPaper00040986; WBPaper00004833
- egl-18 (Putative transcription factor egl-18): WBPaper00004833
- ten-1 (EGF-like domain-containing protein;Teneurin-1;Tox-GHH domain-containing protein): WBPaper00025239
- hcp-3 (Histone H3-like centromeric protein hcp-3): uncertain, WBPaper00005281

Genes expressed here: WBPaper00040986 (24):
- C25D7.10 (TPT domain-containing protein)
- cdc-5L (Cell division cycle 5-like protein)
- ceh-21 (Homeobox protein ceh-21)
- ceh-36 (Homeobox protein ceh-36)
- ceh-41 (Homeobox domain-containing protein)
- ceh-43 (Homeobox domain-containing protein;Homeobox protein ceh-43)
- cep-1 (Transcription factor cep-1)
- dhhc-10 (Palmitoyltransferase)
- die-1 (C2H2-type domain-containing protein)
- dsl-1 (Delta-like protein dsl-1)
- egl-27 (Egg-laying defective protein 27;GATA-type domain-containing protein)
- eor-1 (C2H2-type domain-containing protein;Zinc finger protein)
- F21D5.9 (C2H2-type domain-containing protein)
- fkh-4 (Forkhead box protein fkh-4)
- lin-26 (Transcription factor lin-26)
- lsy-27 (Zinc finger protein lsy-27)
- madf-10 (MADF domain-containing protein)
- pbrm-1 (Bromo domain-containing protein;HMG box domain-containing protein)
- pha-4 (Defective pharyngeal development protein 4)
- R144.3 (C2H2-type domain-containing protein)
- saeg-2 (Suppressor of activated egl-4 protein 2)
- sup-37 (C2H2-type domain-containing protein)
- swsn-7 (ARID domain-containing protein;SWI/SNF chromatin remodeling complex subunit swsn-7)
- T22C8.3 (C2H2-type domain-containing protein)
